Organism: Homo sapiens
Source: ChEA3 tissue library, muscle
Content: genes co-expressed with the factor in samples of this tissue

Co-expressed genes (300):
USP13 TXLNB KIF1B ZYG11B PPM1A MYPN PPP2R3A PPP1R3A ZBTB44 KIAA0408 APPL1 UBR3 PRKAA2 KPNA4 SOS2 RPS6KA3 USO1 PYGO1 EYA4 ANO5 NR1D2 USP25 EXOC6 USP24 KLHL31
DDI2 SLC49A4 TBX15 RNF144B MYOM2 CLASP2 MYBPC1 NEU3 ZNF41 SLC7A2 ZFP3 CPEB3 RMND5A SAR1B GCFC2 DPP8 CUL5 FBXO40 LMOD2 PPARA KLHL41 HECTD1 USP38 PDE4DIP PCMTD1
LRRC2 CIPC FXR1 NR3C2 ZFYVE9 ATP8A1 VWA8 SLCO5A1 AC013461.1 KAT2B NDUFS1 NAA50 NAA30 ATP1A2 LMOD3 PTPN4 PCBD2 PATJ MRPS30 F8 SFMBT1 UBE3A NXPE3 CMYA5 CUL4A
ASB11 MYOT SP4 MAP2K6 FAM185A B3GALNT2 KBTBD2 ASB14 RBL1 SPPL2A ENAM EGLN1 SESN1 GPD1L KLHL8 USF3 SIM1 NEB LIMCH1 FHIP1A TRDN PKIA RP11-766F14.2 PRKCQ CA3
MTMR10 ESR1 TMEM38B CLPX ECPAS TNKS2 ITGB6 UBR2 CLCN4 PLCL2 TMCC1 CFL2 FBXO34 PDLIM3 CEP68 C1orf21 CDKAL1 BKGD PHTF2 SOX6 RBFOX1 PDE7A ZNF25 DAPK2 FEM1A
ZXDA TMEM170B CAB39 TPM3 GHR SLC8A3 ADCY2 CLIP1 TDRD3 TMLHE FHL1 TTC21B PCM1 FYTTD1 MTUS1 MIA2 FGGY AMPD1 PM20D2 ASB8 TAPT1 UTP11 BOLL MBNL1 FAF1
OSBPL11 PAIP2B SLC16A10 GUF1 CACNA1S NRAP EGF FBXW7 KPNA3 ENPP4 SRL HSDL2 KLHL27 PALMD KBTBD12 UBE2G1 FSD2 FOXJ3 ZNF680 EPM2A PRKG1 THRB CLASP1 ATG14 PLA2G4C
CASQ1 FOXN3 BTBD1 SLC9A2 USP47 KLHL24 DTNA ZNF438 IDE AGL RRAGD REV1 CACNA2D1 SSH2 LRRC30 PRKAR2A ASB4 MPP7 IKZF2 LRRC39 BEST3 LYRM7 ROCK2 RABEP1 OTUD4
RORA BCL2L13 PSME4 TOGARAM1 ZNF181 CH17-472G23.4 DIS3L ETFBKMT ANKRD39 CNOT4 MTMR3 ZBTB18 ARMC8 VEZF1 STARD7 ADRB2 FAM13C RASGRP3 DNAJC16 GPHN ARHGEF6 FSD1L RPP14 PPP3CC NEK10
PTGR3 LRPPRC HOMER2 AQP4 OTUD7B COX15 SYNJ2BP NUDT3 BICRAL PFKM NUDT19 ZC3H12C MYOM3 SGCG TP63 ANKRD40 PHKA1 AKAP19 CADM2 CLTCL1 EXOC4 DCAF6 GEMIN5 PPM1L TRIM72
CNBP BCL2 SVIL SIX1 MEF2C SATB1 CUL3 CEP350 HERC1 ABCA5 COQ7 QRSL1 CEP85 PLCL1 FILIP1L KIAA0232 RALGAPA2 FAN1 SMARCA2 C14orf39 NT5C3A FBXL17 CCSER2 ZNF33A ART3
USP15 CEP85L DENND2C XK CCDC43 FBXO3 SNX13 DBT TMEM131L CAVIN4 ACAT1 DEPTOR KCNJ2 TCAIM TBC1D4 FAABTP DDX59 PPP6C AR RCOR3 ENDOD1 GPBP1L1 GPD2 CSDE1 ACOX1

Transcription factor: SIX4 (SIX homeobox 4)
